Organism: Homo sapiens
Source: Enrichr library Orphanet Augmented 2021
Set type: genes associated with a disease
Resource: http://www.orphadata.org/

Genes (101):
ADGRG6, AGR2, AJUBA, AP1M2, ARHGEF16, ARHGEF5, B3GNT3, BAIAP2L1, C11orf52, C1orf116, C1orf210, CAMSAP3, CBLC, CDC42BPG, CDH1, CDS1, CELSR1, CGN, CHMP4C, CLDN1, CLDN3, CLDN4, CLDN7, CRB3, DMKN,
DSG2, DSP, EFNA1, EHF, ELF3, EPB41L4B, EPCAM, EPHA2, EPS8L2, ERBB2, ERBB3, ESRP1, ESRP2, F2RL1, FGFBP1, FHIP1A, FOXA1, FOXQ1, GJB3, GPR39, GRB7, GRHL3, IL22RA1, KDF1, KLF5,
KRT18, KRT19, KRT8, LAD1, LAMA3, LAMC2, LRIG3, LRRC8E, LSR, MAL2, MISP, MST1R, MYO5B, NHSL3, OVOL1, OVOL2, PAWR, PERP, PKP3, PLS1, PPL, PRR15, PRSS22, PRSS8, PTPN3,
PTPRF, RAB17, RAB25, RBBP8NL, RHOD, RHOV, RHPN2, RIPK4, S100A14, SACK1B, SACK1H, SCNN1A, SDC1, SERINC2, SFN, SH2D4A, SLC44A3, SOWAHB, TMEM54, TOM1L1, TRIM29, TSPAN1, TUFT1, USP43, WWC1,
YAP1

Set: CHAND syndrome ORPHA:1401
